snRNA import into nucleus
Xenopus laevis, Gene Ontology annotations

The directed movement of snRNA, small nuclear ribonucleic acid into the nucleus.

Identifier: GO:0061015
Parent terms: is a RNA import into nucleus; is a snRNA transport
Aspect: biological process
Evidence codes: IEA electronic annotation; ISS sequence or structural similarity

Genes annotated directly (2):
- ran.L (RAN, member RAS oncogene family L homeolog): acts upstream of or within, ISS
- snupn.L (snurportin 1 L homeolog): acts upstream of or within, IEA
